Organism: Drosophila melanogaster
Source: Alliance of Genome Resources curated wild-type expression
Further genes annotated only to more specific terms: 1424

Genes expressed here (3):
- TkR99D (Tachykinin-like receptor at 99D): (adult stage, northern) PMID:1717263
- CG4676 (uncharacterized protein): (adult stage, RT-PCR) PMID:18719403
- insc (inscuteable): (adult stage, in situ reporter) PMID:8953046

Structure: adult nervous system
Any nervous system of the adult.
Identifier: FBbt:00003559
Parent terms: is a nervous system; part of adult
Child terms with annotated genes: adult central nervous system (1209); adult cervical nerve (1); adult peripheral nervous system (315); adult neuron (621); adult leg nerve (1); adult glial cell (154)
